Transcription factor: MYBL1 (MYB proto-oncogene like 1)
Species: Homo sapiens
Database: ChEA3 tissue library, lymphatic
Content: genes co-expressed with the factor in samples of this tissue

Co-expressed genes (300):
LTK, TRAV1-2, TRBV6-4, ASTL, KRTAP12-3, TULP2, TPT1P7, KLRF1, RPL4P1, PARP8, CST7, RP11-686D22.10, TBX21, CH17-8C20.5, DUSP2, TRGV11, FTH1P22, TMEM71, CNOT6L, CMC1, CCL3L1, PIK3R1, CD69, WNT10B, IGLV3-13,
KIR2DS3, RUNX3, RNF166, IGLV3-12, SYTL3, CD160, CCL5, S1PR5, TRAV6, RP11-779O18.2, TSC22D3, RP11-1094M14.8, GAGE10, FCRL6, TSEN54, SH2D2A, SCART1, ZNHIT1P1, ZDHHC20P1, TRBV6-3, TNFAIP3, TTC16, GZMK, CRTAM, IFFO2,
DIP2A, FYN, RTP5, TRAV4, GZMM, WNT1, CTB-127M13.1, KRT17P8, BTN3A1, EOMES, TRBV10-1, CROCCP1, PBX4, RP13-93L13.1, TOB1, KLRC4, CLDND2, TRAV24, CCL3L3, EIF4A2P3, RPS2P24, RP11-692C24.3, AREG, VDAC2P2, CCNHP1,
DOC2GP, SLC34A1, CLIP4, RGCC, CCL20, MRPL10, ARL4C, RORA, PPP1R15B, PRDM1, DEDD2, SAMD3, PTGER4, CBX3P2, SLFN14, RP11-174O3.4, HECA, TRGV10, TSPYL2, ZNF831, FAAHP1, PIP4K2A, ZFP36L2, MATK, NSMCE3,
PDZD4, PATL2, RP11-641C17.2, PIK3IP1, RNF125, GZMH, HEATR9, FAM90A5, RP5-892F13.2, BRSK1, GML, BTN3A3, CDHR1, CYCSP25, BTG1P1, TERF2IP, GPR171, CLEC2B, JOSD1, RPL37P1, CD7, KLRG1, ATG2A, CHMP4BP1, KLRC3,
ATG16L1, TRAV3, DTHD1, RP11-114H7.1, NLRP1, KLRD1, GALNT12, PIGA, ERN1, C17orf107, RP11-475C16.1, PPP2R2B, ITK, CDKN1B, TC2N, EVI2A, ZFYVE28, KAT2B, MRGPRD, RFPL4AP6, MCL1, TRBV6-8, FAM90A15, PYHIN1, KIR2DL2,
GPR155, RPS2P5, IL17C, HSPH1, SLFN11, LEPROTL1, SLC7A5, HSPE1P18, CTD-2501O3.2, ITPRIPL1, AUTS2, TRAV14DV4, TNFSF9, RP11-702F3.2, SRSF7, GFI1, SNX33P1, PITPNC1, RP11-23B7.4, SIGIRR, CRYBG1, JMJD7-PLA2G4B, IRAK4, CCNH, EMB,
RPL31P47, TRGC2, RP11-548K12.7, RP11-405F3.2, HCG4, RASA3, PFKFB3, PPP2R5C, CD8A, PPP1R2C, NDUFS5P3, BAIAP3, BRD1, MAGEE1, PBXIP1, TRAF1, PER1, CASP8, TAGAP, YPEL1, LYAR, ACSL6, MGAT4A, CLK1, RP3-391O22.1,
IL7R, FAM131B, AOAH, WHRN, SYTL2, DUSP8, TMX4, SLAMF6, FOXD2, HLA-F, CXCR4, GIPR, TRAV12-2, CTD-2073O6.1, TRBV23-1, PSTPIP1, ABHD17A, GRM2, EDARADD, TRAV5, BRDT, SLA2, GPRIN3, RPS12P21, JUND,
NFKBIZ, VPS37B, PLA2G4B, NTNG2, TAFA1, HCG4P3, HSD17B7P2, MYCLP2, RP13-608F4.5, SARAF, TBKBP1, GS1-388B5.8, TRAV12-3, METRNL, LAG3, PHF1, IQGAP2, SAPCD2P4, ZDHHC18, PCNX2, OSBPL7, HSP90AA1, NRBF2P2, ANKRD13D, AC005351.1,
RP3-347M6.1, DUSP1, RP11-1109M24.12, LPIN2, FCHSD1, DUX4L52, BTG1, PDE3B, EIF1P4, DGKZ, CD6, TRAV20, OFD1, C2CD4D, AC243756.1, DGKQ, MMD2, CALY, TGFB1, CACNA2D2, DNAJB6, LMTK3, TRAV25, TRBV7-9, SOD1P3,
PNMA3, CACNG3, KMT5C, STX16-NPEPL1, RP5-1025A1.2, PPP1R26P3, GLIS1, ZAP70, DUSP16, SPOCK2, RP11-403I13.10, KRTAP5-1, TRBV7-6, ERCC5, ADGRE5, CDC42SE1, RASAL3, RP11-693N9.2, ZNF331, TRAV2, EGR4, PMAIP1, RP11-451F20.1, ORAI1, RP11-72I18.1
